Seh1-associated complex
Saccharomyces cerevisiae S288C, Gene Ontology annotations

A GTPase-activating protein (GAP) complex that regulates TORC1 signaling by interacting with the Rag GTPase. In S. cerevisiae the complex contains Seh1p, Sec13p, Npr2p, Npr3p, Iml1p, Mtc5p, Rtc1p, and Sea4p.

Identifier: GO:0035859
Synonyms: GATOR complex; SEA complex
Parent terms: is a protein-containing complex
Child terms with annotated genes: GATOR2 complex (1); GATOR1 complex (3)
Aspect: cellular component
Evidence codes: IBA biological aspect of ancestor; IDA direct assay; IEA electronic annotation; IPI physical interaction

Genes annotated directly (8):
- SEA4 (Sea4p): part of, IDA PMID:21454883; IPI PMID:25073740
- MTC5 (Mtc5p): part of, IDA PMID:21454883; IPI PMID:25073740; IBA; IEA
- IML1 (GTPase-activating protein IML1): part of, IDA PMID:21454883; IPI PMID:25073740
- RTC1 (Rtc1p): part of, IDA PMID:21454883; IPI PMID:25073740; IEA
- NPR3 (Npr3p): part of, IDA PMID:21454883; IPI PMID:25073740
- SEH1 (Seh1p): part of, IDA PMID:21454883; IPI PMID:25073740; IBA; IEA
- NPR2 (nitrogen permease regulating protein NPR2): part of, IDA PMID:21454883; IPI PMID:25073740
- SEC13 (GTPase-activating protein SEC13): part of, IDA PMID:21454883; IPI PMID:25073740
